# regulation of cellular pH (GO:0030641)

Organism: Rattus norvegicus
Source: miEAA, GO Annotations indirect mature

microRNAs (1):
rno-miR-290
